right lung rudiment
Mus musculus, Alliance of Genome Resources curated wild-type expression

Identifier: EMAPA:16733
Parent terms: is a lung rudiment
Child terms with annotated genes: right lung rudiment mesenchyme (12); right lung rudiment epithelium (8); right lung rudiment vascular element (2)
Aspect: anatomical structure

Genes expressed here (3):
- Aldh1a2 (aldehyde dehydrogenase family 1, subfamily A2): (TS18, RNA in situ) PMID:10862743; (TS16, RNA in situ) PMID:10862743
- Bcor (BCL6 interacting corepressor): (TS19, RNA in situ) PMID:17344103
- Fgf10 (fibroblast growth factor 10): (TS15, RNA in situ) PMID:9428423; (TS18, RNA in situ) PMID:10862743

Further genes annotated to more specific terms (18):
- Hoxa1 (homeobox A1)
- Irx2 (Iroquois homeobox 2)
- Hoxb8 (homeobox B8)
- Pecam1 (platelet/endothelial cell adhesion molecule 1)
- Ptch1 (patched 1)
- Foxf1 (forkhead box F1)
- Shh (sonic hedgehog signaling molecule)
- Ntn1 (netrin 1)
- Hoxa5 (homeobox A5)
- Spry2 (sprouty RTK signaling antagonist 2)
- Cyp26a1 (cytochrome P450, family 26, subfamily a, polypeptide 1)
- Spry4 (sprouty RTK signaling antagonist 4)
- Sgk1 (serum/glucocorticoid regulated kinase 1)
- Epha4 (Eph receptor A4)
- Col18a1 (collagen, type XVIII, alpha 1)
- Foxa2 (forkhead box A2)
- Cldn6 (claudin 6)
- Nr2f2 (nuclear receptor subfamily 2, group F, member 2)
